Organism: Mus musculus
Source: miEAA, NPInter mature

microRNAs (5):
- mmu-miR-6370
- mmu-miR-6901-5p
- mmu-miR-7220-3p
- mmu-miR-7a-5p
- mmu-miR-7b-5p

microRNA set: Cbr2
